RAB23 (Homo sapiens): relations recorded in curated interaction databases

RAB23 interacts with AKAP1 (BioGRID) [PMID 34079125]; ARF6 (BioGRID) [PMID 34079125]; ARFGAP1 (IntAct/BioGRID) [PMID 21988832]; ARL4C (BioGRID) [PMID 35844135]; ATP2A1 (BioGRID) [PMID 34079125]; C11orf52 (BioGRID) [PMID 34079125]; CAV1 (BioGRID) [PMID 34079125]; CDC42 (BioGRID) [PMID 31871319]; CFTR (IntAct) [PMID 36012204]; CREB3 (IntAct/BioGRID) [PMID 21516116]; DIRAS3 (BioGRID) [PMID 34079125]; GDI1 (BioGRID) [PMID 35271311]; GDI2 (BioGRID) [PMID 35271311]; GJA1 (BioGRID) [PMID 34079125]; GJD3 (BioGRID) [PMID 34079125]; HRAS (IntAct/BioGRID) [PMID 30194290, 30442762, 30639242]; HSD17B11 (BioGRID) [PMID 34079125]; HSD3B7 (BioGRID) [PMID 34079125]; KCNK3 (IntAct) [PMID 36012204]; KRAS (IntAct/BioGRID) [PMID 30194290, 30639242, 34079125]; LAMP1 (BioGRID) [PMID 34079125]; LAMP2 (BioGRID) [PMID 34079125]; LAMP3 (BioGRID) [PMID 34079125]; LAMTOR1 (BioGRID) [PMID 34079125]; LYN (BioGRID) [PMID 34079125].
RAB23 interacts with MAPT (IntAct) [PMID 35063084]; MARCKS (BioGRID) [PMID 34079125]; NRAS (IntAct/BioGRID) [PMID 30194290, 30639242]; NT5C (BioGRID) [PMID 33961781]; NUP35 (BioGRID) [PMID 35271311]; OTULINL (BioGRID) [PMID 31056421]; PCDHAC2 (IntAct/BioGRID) [PMID 28514442, 33961781]; PLPPR1 (IntAct/BioGRID) [PMID 26186194, 28514442, 33961781]; POTEKP (IntAct/BioGRID) [PMID 28514442]; PTBP3 (IntAct) [PMID 22575643]; RAB11A (BioGRID) [PMID 34079125]; RAB2A (BioGRID) [PMID 34079125]; RAB5C (BioGRID) [PMID 34079125]; RAB7A (BioGRID) [PMID 34432599]; RAC1 (BioGRID) [PMID 31871319]; RAC2 (BioGRID) [PMID 31871319]; RAC3 (BioGRID) [PMID 31871319]; RHOA (BioGRID) [PMID 31871319]; RHOB (BioGRID) [PMID 31871319, 34079125]; RHOC (BioGRID) [PMID 31871319]; RHOD (BioGRID) [PMID 31871319]; RHOF (BioGRID) [PMID 31871319]; RHOG (BioGRID) [PMID 31871319]; RHOJ (BioGRID) [PMID 31871319]; RNF123 (BioGRID) [PMID 29676528].
RAB23 interacts with TMEM17 (IntAct/BioGRID) [PMID 26638075]; TREX1 (IntAct/BioGRID) [PMID 28514442, 33961781]; TRIM23 (BioGRID) [PMID 35844135]; TRIM67 (BioGRID) [PMID 36215168]; ZER1 (BioGRID) [PMID 33961781].